Pathway: AICA-ribosuria pathway
Species: Rattus norvegicus
Database: Rat Genome Database Pathway Ontology annotations
Description: A condition resulting from alterations in the de novo purine biosynthetic pathway and due to defects in the enzyme catalyzing the final steps.
Identifier: PW:0002294
Synonyms: AICAR Transformylase/IMP Cyclohydrloase Deficiency Pathway; AICAR Transformylase Inosine Monophosphate Cyclohydrolase Deficiency Pathway
Parent terms: is a sensory system disease pathway; is a inborn error of metabolism pathway
Evidence codes: ISO sequence orthology

Genes annotated directly: ISO from SMPDB (37):
Ada, Adcy10, Adsl, Adss2, Ak1, Ampd1, Aprt, Atad1, Atic, Dguok, Entpd5, Entpd8, Gart, Gda, Gmpr, Gmps, Gucy1a2, Gucy1b1, Guk1, Hprt1, Impdh1, Itpa, Nme6, Nt5c2, Nudt2,
Nudt5, Paics, Pde10a, Pde4d, Pfas, Pnp, Ppat, Prps1l1, Rrm1, Rrm2, Txn1, Xdh
